Organism: Homo sapiens
Source: GenCC gene-disease validity submissions

Genes (1):
- SCO2 (synthesis of cytochrome C oxidase 2): strong (autosomal recessive, Labcorp Genetics (formerly Invitae)) PMID:10545952 PMID:18924171; strong (autosomal recessive, PanelApp Australia) PMID:26427993 PMID:29351582; definitive (autosomal recessive, G2P) PMID:10545952 PMID:10749987

Disease: cardioencephalomyopathy, fatal infantile, due to cytochrome c oxidase deficiency 1
Identifier: MONDO:0011451
